Organism: Homo sapiens
Source: Harmonizome dataset NURSA Protein Complexes
Set type: protein complex
Association: protein-protein complex associations by identification of protein in complex recovered using IP-MS
Measurement: protein complex by immuno-precipitation followed by mass spectrometry

Genes (200):
COPS3, PLOD3, HNRNPU, NDRG1, XPO1, TUBA1B, EIF4G1, PSMD6, TUBB3, USO1, FHL3, EEF2, HSPD1, HSPA5, RPL11, PFN1, HSPA6, FLNA, H2BC8, MAGED2, HNRNPK, DNM2, RPL22, MARS1, DDX17,
YWHAH, HSP90AA1, HSP90B1, FEN1, PSMC2, PTH2R, NPM1, C20orf96, PSMD8, TUBB, COPZ1, CCDC92, TNPO1, CUL5, ARHGEF2, HSPA1L, RABGAP1, SMC3, RUVBL1, POLDIP3, RPL19, DNAJA1P5, GATAD2A, MYG1, PDE3A,
ACTB, GTF2I, PLA2G4A, FHL2, LYZ, MED21, MYL6, CDK3, SEPTIN9, ABCF2, EEF1D, PAFAH1B2, TUBA3E, CTNND1, ELP6, HNRNPM, KPNB1, DDIT4, CAVIN2, ECT2, RPLP0, RPL24, RAD50, YES1, CACYBP,
CAVIN3, RPL8, NUP93, CCT6A, TUBB6, MCM4, EEF1A2, ZNF324B, DDB1, CUL2, ENO1, LMNA, VPS50, EEF1E1, PCMTD1, HSPA1B, GRIPAP1, UBAP2L, ZC3H11A, RPS3, PFKP, TRIM28, RFC2, ACTG1, NUCLEOLIN,
NOLC1, RPS18, RPS3A, AFG2A, RARS1, NUDC, CDC5L, CCAR2, KIFBP, PTPN12, ELOC, CUL4A, PCBP2, DYNC1LI1, FLYWCH2, UBE2Z, HSPA2, CCT2, VPS53, RPL12, HSP90AB1, PUF60, PSMD2, ARFGAP1, RFC4,
FLNB, LTF, DCD, CCT3, STAT3, RP1L1, PSMC5, PDXDC1, UBC, RPS16, CCT4, MCTP2, RPL31, GAPDH, YWHAE, IPO5, CLINT1, AHSA1, KATNB1, RPS2, ANXA7, ELOB, H2AC7, PPP2R2A, RPS4X,
CAMK2B, YWHAB, NOL7, MED17, YWHAG, RCN1, HELLS, RANGAP1, AIP, TRIP13, RPS14, PXDC1, MATR3, ANLN, HSPA8, EPRS1, ELP5, HRNR, RPL13, CSE1L, IGFBP3, TUBB2A, ELP4, RACGAP1, PCMTD2,
HSPB1, UBA52, VIM, EIPR1, ZNF639, ZNF491, VCAN, CLASP1, CCAR1, OXSR1, TUBA4A, FTHL17, PARP1, DLST, PCBP1, EEF1A1, MAP7, RPA1, EIF4A2, CAVIN1, CEP55, HSPA1A, TUBB4B, SCML4, SMC2

Set: BL7341 (WDFY3)
